PMC10055287-media-8.xlsx-Gene Sets-Serrano-Pozo Astro PAN Down
Homo sapiens, Enrichr library Rummagene signatures

Study: PMC10055287
Set type: gene sets mined from supplementary tables of open-access papers
Resource: https://rummagene.com/

Labelled down (20):
ACSS2, AHCYL1, APLN, ARHGEF9, BBOX1, CDH10, ELOVL2, FUT9, FZD2, GLRB, HMGCS1, INSIG1, NSDHL, PPARGC1A, PTPRD, RAB30, SQLE, TIMP3, TLCD1, TTPA
